PMC9968324-41598 2022 27276 MOESM3 ESM.xlsx-GPL96-GPL97 BG AD-Basal Ganglia 96 Down Regulation In AD
Homo sapiens, Enrichr library Rummagene signatures

Study: PMC9968324
Set type: gene sets mined from supplementary tables of open-access papers
Resource: https://rummagene.com/

Labelled down (38):
BNIP3 CNN3 CYP1B1 DEPP1 DTNA DYNLT1 EFR3A FABP7 FBXW7 GBP1 GBP2 GBP3 GLRX HILPDA IFITM1 IFITM2 IFITM3 LGALS3 MAN1C1 NAMPT NIBAN1 PDPN PLSCR1 PPIB RB1
RETREG1 RFTN1 S100A8 S100A9 SERPINB1 SHC3 SLC39A14 STAT1 TVP23B TVP23C TVP23C-CDRT4 VEGFA WARS1
